dendritic transport of mitochondrion (GO:0098939)
Mus musculus, miEAA, GO Annotations indirect mature

microRNAs (11):
- mmu-miR-539-3p
- mmu-miR-381-3p
- mmu-miR-34a-5p
- mmu-miR-669f-3p
- mmu-miR-344e-3p
- mmu-miR-136-5p
- mmu-miR-410-3p
- mmu-miR-7b-5p
- mmu-miR-466l-3p
- mmu-miR-149-5p
- mmu-miR-344d-3p
